Organism: Homo sapiens
Source: miEAA, NPInter precursor

microRNAs (2):
- hsa-mir-150
- hsa-mir-6807

microRNA set: NONHSAG035745
